Organism: Drosophila melanogaster
Source: Alliance of Genome Resources disease annotations
Evidence codes: IEA electronic annotation

Associated genes (1):
- Prps (Phosphoribosyl pyrophosphate synthetase): implicated via orthology, IEA based on PRPS1 (Hsa)

Disease: phosphoribosylpyrophosphate synthetase superactivity
An inherited metabolic disorder characterized by increased synthesis of phosphoribosylpyrophosphate resulting in increased production of uric acid and purine that has material basis in X-linked recessive inheritance of mutations in PRPS1 on Xq22.3 that result in increased activity of the gene. The mild form of the disease has late-juvenile or early adult onset while the more severe form has infantile or early-childhood onset.
Identifier: DOID:0111260
Synonyms: gout, PRPS-related; PRPP synthetase superactivity; PRPS1 superactivity
Parent terms: is a X-linked recessive disease; is a purine-pyrimidine metabolic disorder
